Organism: Mus musculus
Source: miEAA, GO Annotations indirect mature

microRNAs (153):
mmu-miR-495-3p, mmu-miR-291b-5p, mmu-miR-466i-5p, mmu-miR-3971, mmu-miR-5127, mmu-miR-1896, mmu-miR-297b-3p, mmu-miR-466p-5p, mmu-miR-297c-5p, mmu-miR-100-5p, mmu-miR-741-3p, mmu-miR-540-3p, mmu-miR-26a-5p, mmu-miR-669f-3p, mmu-miR-687, mmu-miR-543-3p, mmu-miR-340-5p, mmu-miR-33-5p, mmu-miR-7b-5p, mmu-miR-30b-5p, mmu-miR-760-5p, mmu-miR-653-5p, mmu-miR-695, mmu-miR-3087-3p, mmu-miR-384-3p,
mmu-miR-3062-5p, mmu-miR-1264-3p, mmu-miR-27a-3p, mmu-miR-412-3p, mmu-miR-5101, mmu-miR-1928, mmu-miR-3074-5p, mmu-miR-3470b, mmu-miR-539-5p, mmu-miR-302a-3p, mmu-miR-126a-3p, mmu-miR-335-3p, mmu-miR-3473a, mmu-miR-10b-5p, mmu-miR-875-5p, mmu-miR-145a-5p, mmu-miR-106a-5p, mmu-miR-694, mmu-miR-1983, mmu-miR-141-3p, mmu-miR-27b-3p, mmu-miR-466l-3p, mmu-miR-297a-5p, mmu-miR-222-3p, mmu-miR-129-5p,
mmu-miR-466a-3p, mmu-miR-204-5p, mmu-miR-185-5p, mmu-miR-674-5p, mmu-miR-295-3p, mmu-let-7b-5p, mmu-miR-3473d, mmu-miR-291a-3p, mmu-miR-20b-5p, mmu-miR-882, mmu-miR-3110-5p, mmu-miR-3473c, mmu-miR-466i-3p, mmu-miR-344e-3p, mmu-let-7c-5p, mmu-miR-200c-3p, mmu-miR-149-5p, mmu-miR-615-5p, mmu-miR-106b-5p, mmu-miR-691, mmu-miR-1943-5p, mmu-miR-384-5p, mmu-miR-466c-3p, mmu-miR-3082-5p, mmu-miR-466m-3p,
mmu-miR-665-3p, mmu-miR-466o-3p, mmu-miR-3098-5p, mmu-miR-759, mmu-miR-466f-3p, mmu-miR-99b-5p, mmu-miR-1b-5p, mmu-miR-539-3p, mmu-miR-20a-5p, mmu-miR-692, mmu-miR-3963, mmu-miR-466k, mmu-miR-410-3p, mmu-miR-93-5p, mmu-miR-374b-5p, mmu-miR-9-5p, mmu-miR-693-3p, mmu-miR-883a-5p, mmu-miR-362-3p, mmu-miR-302b-3p, mmu-miR-429-3p, mmu-miR-324-3p, mmu-miR-466n-5p, mmu-miR-466e-3p, mmu-miR-3064-5p,
mmu-miR-703, mmu-miR-501-5p, mmu-miR-568, mmu-miR-200a-3p, mmu-miR-327, mmu-miR-17-5p, mmu-miR-466d-5p, mmu-miR-1187, mmu-miR-466p-3p, mmu-miR-490-3p, mmu-miR-3065-5p, mmu-miR-302d-3p, mmu-miR-344d-3p, mmu-miR-466e-5p, mmu-miR-30c-5p, mmu-miR-297b-5p, mmu-miR-150-5p, mmu-miR-181a-5p, mmu-miR-291a-5p, mmu-miR-673-5p, mmu-miR-467g, mmu-miR-221-3p, mmu-miR-381-3p, mmu-miR-30d-5p, mmu-miR-369-3p,
mmu-miR-669d-5p, mmu-miR-376b-3p, mmu-miR-142a-5p, mmu-miR-466q, mmu-miR-196a-5p, mmu-miR-105, mmu-miR-466l-5p, mmu-miR-294-3p, mmu-miR-223-3p, mmu-miR-541-5p, mmu-miR-1192, mmu-miR-3085-3p, mmu-miR-30e-5p, mmu-miR-24-3p, mmu-miR-466d-3p, mmu-miR-1958, mmu-miR-329-3p, mmu-miR-5125, mmu-miR-758-3p, mmu-miR-99a-5p, mmu-miR-654-3p, mmu-miR-760-3p, mmu-miR-466a-5p, mmu-miR-200b-3p, mmu-miR-466b-3p,
mmu-let-7a-5p, mmu-miR-30a-5p, mmu-miR-547-3p

microRNA set: embryonic skeletal system morphogenesis (GO:0048704)
